# IL1DR

Organism: Caenorhabditis elegans
Source: Alliance of Genome Resources curated wild-type expression

Inner labial neuron

Genes expressed here (55):
- unc-8 (Degenerin unc-8): (Nematoda Life Stage, in situ reporter) PMID:36330709
- ceh-21 (Homeobox protein ceh-21): (L4 larva Ce, in situ reporter) PMID:32814896
- arrd-4 (Arrestin C-terminal-like domain-containing protein): (Nematoda Life Stage, in situ reporter) PMID:33378642
- lin-41 (Protein lin-41): (Nematoda Life Stage, expression assay) PMID:35622497
- sox-2 (HMG box domain-containing protein;Transcription factor sox-2): (Nematoda Life Stage, in situ reporter) PMID:26341465; (Nematoda Life Stage, RNA in situ) PMID:26153233
- che-2 (WD_REPEATS_REGION domain-containing protein): (Nematoda Life Stage, in situ reporter) PMID:10518500
- kpc-1 (Furin-like protease kpc-1): (Nematoda Life Stage, in situ reporter) PMID:23932402
- ceh-74 (Homeobox domain-containing protein): (L4 larva Ce, in situ reporter) PMID:32814896
- unc-9 (Innexin;Innexin unc-9): (Nematoda Life Stage, in situ reporter) PMID:19621339
- nlp-11 (Neuropeptide-like peptide 11): (Nematoda Life Stage, in situ reporter) PMID:11717458
- ceh-82 (Homeobox domain-containing protein): (L4 larva Ce, in situ reporter) PMID:32814896
- acc-2 (Acetylcholine-gated chloride channel subunit acc-2): (Nematoda Life Stage, in situ reporter) PMID:33378642
- nfya-1 (Nuclear transcription factor Y subunit nfya-1): (adult Ce, in situ reporter) PMID:36330709; (larva Ce, in situ reporter) PMID:36330709
- inx-12 (Innexin-12): (Nematoda Life Stage, in situ reporter) PMID:19621339
- lgc-55 (Ligand-Gated ion Channel): (Nematoda Life Stage, in situ reporter) PMID:19477154
- exc-7 (RRM domain-containing protein): (newly molted young adult hermaphrodite Ce, expression assay) PMID:32550450
- ceh-44 (Homeobox protein cut-like ceh-44): (L4 larva Ce, expression assay) PMID:32814896
- deg-1 (Degenerin deg-1): (Nematoda Life Stage, in situ reporter) PMID:8994058
- ceh-39 (Homeobox protein ceh-39): (L4 larva Ce, in situ reporter) PMID:32814896
- ttll-11 (Tubulin polyglutamylase ttll-11): (Nematoda Life Stage, in situ reporter) PMID:29129530
- eat-20 (Abnormal pharyngeal pumping eat-20): (Nematoda Life Stage, in situ reporter) PMID:10655217
- osm-6 (Intraflagellar transport protein 52 C-terminal domain-containing protein): (Nematoda Life Stage, in situ reporter) PMID:9475731
- lys-1 (Lysozyme-like protein 1): (Nematoda Life Stage, in situ reporter) PMID:12176330
- unc-7 (Innexin;Innexin unc-7): (Nematoda Life Stage, in situ reporter) PMID:19621339
- nmgp-1 (Neuronal Membrane GlycoProtein): (adult hermaphrodite Ce, in situ reporter) PMID:34816431
- egl-43 (Zinc finger protein egl-43): (Nematoda Life Stage, immunohistochemistry) PMID:10049362
- elp-1 (Echinoderm microtubule-associated protein-like elp-1;HELP domain-containing protein): (Nematoda Life Stage, in situ reporter) PMID:19014691
- ceh-38 (Homeobox protein ceh-38;One cut domain family member): (L4 larva Ce, in situ reporter) PMID:32814896
- mapk-15 (Mitogen-activated protein kinase 15): (Nematoda Life Stage, in situ reporter) PMID:28745435
- ceh-48 (One cut domain family member): (L4 larva Ce, in situ reporter) PMID:32814896
- pnc-1 (nicotinamidase): (Nematoda Life Stage, in situ reporter) PMID:24753121
- top-1 (DNA topoisomerase 1): (Nematoda Life Stage, in situ reporter) PMID:22452997
- daf-1 (Cell surface receptor daf-1): (Nematoda Life Stage, in situ reporter) PMID:10887089
- ceh-18 (Homeobox protein ceh-18;POU domain protein): (L4 larva Ce, in situ reporter) PMID:32814896
- ceh-41 (Homeobox domain-containing protein): (L4 larva Ce, in situ reporter) PMID:32814896
- ceh-58 (Homeobox domain-containing protein): (L4 larva Ce, expression assay) PMID:32814896
- ceh-32 (Homeobox protein ceh-32): (L4 larva Ce, expression assay) PMID:32814896
- ceh-100 (Homeobox domain-containing protein): (L4 larva Ce, expression assay) PMID:32814896
- zfh-2 (Zinc Finger and Homeobox;Zinc finger homeobox protein 4;Zinc finger protein): (L4 larva Ce, expression assay) PMID:32814896
- ceh-88 (Homeobox domain-containing protein): (L4 larva Ce, in situ reporter) PMID:32814896
- ceh-43 (Homeobox domain-containing protein;Homeobox protein ceh-43): (L4 larva Ce, in situ reporter) PMID:32814896
- nfyb-1 (Nuclear transcription factor Y subunit nfyb-1): (Nematoda Life Stage, in situ reporter) PMID:36330709
- deg-3 (Acetylcholine receptor subunit alpha-type deg-3): (Nematoda Life Stage, in situ reporter) PMID:7718248
- trp-4 (Ion transport domain-containing protein): (Nematoda Life Stage, in situ reporter) PMID:33378642
- egl-4 (cGMP-dependent protein kinase;cGMP-dependent protein kinase egl-4): (Nematoda Life Stage, in situ reporter) PMID:12495624
- ref-2 (Zinc finger transcription factor ref-2): (adult Ce, in situ reporter) PMID:28972122; (larva Ce, in situ reporter) PMID:28972122
- ceh-30 (Homeobox protein ceh-30): (L4 larva Ce, in situ reporter) PMID:32814896
- srab-12 (Serpentine Receptor, class AB (class A-like)): (Nematoda Life Stage, in situ reporter) PMID:15618405
- nlp-6 (Neuropeptide-Like Protein): (Nematoda Life Stage, in situ reporter) PMID:11717458
- agr-1 (Agrin): (Nematoda Life Stage, in situ reporter) PMID:17710131
- aqp-6 (Aquaporin): (Nematoda Life Stage, in situ reporter) PMID:17229810
- tcl-2 (T-cell defective protein 2): (Nematoda Life Stage, in situ reporter) PMID:12679102
- flp-3 (TPLGTMRF-amide): (Nematoda Life Stage, in situ reporter) PMID:34741504; (Nematoda Life Stage, in situ reporter) PMID:34465863; 3 more
- trpa-1 (Ion transport domain-containing protein;Transient receptor potential cation channel subfamily A member 1 homolog): (Nematoda Life Stage, in situ reporter) PMID:17450139
- eat-4 (Major facilitator superfamily (MFS) profile domain-containing protein;putative vesicular glutamate transporter eat-4): (Nematoda Life Stage, in situ reporter) PMID:24243022; (Nematoda Life Stage, in situ reporter) PMID:36330709; 1 more

Identifier: WBbt:0004737
Parent terms: is a IL1 neuron; is a head neuron; part of IL sensillum dorsal right; part of anterior ganglion (post)
